# positive regulation of transcription of nucleolar large rRNA by RNA polymerase I

Organism: Rattus norvegicus
Source: Gene Ontology annotations
Aspect: biological process
Evidence codes: IEA electronic annotation; ISO sequence orthology; ISS sequence or structural similarity

Any process that activates or increases the frequency, rate or extent of transcription of nuclear large rRNA mediated by RNA polymerase I.

Genes annotated directly (4):
- Nol11 (nucleolar protein 11): involved in, IEA; ISO
- Sirt7 (sirtuin 7): involved in, ISS; ISO
- Mars1 (methionyl-tRNA synthetase 1): involved in, IEA; ISO
- Pih1d1 (PIH1 domain containing 1): involved in, IEA; ISO

Genes annotated directly: involved in, ISO (7):
Ippk, Smarca4, Smarcb1, Nucleolin, Pwp1, Ddx11, Mtor

Identifier: GO:1901838
Synonyms: activation of transcription of nuclear rRNA large Pol I transcript; positive regulation of transcription of nuclear large rRNA transcript from RNA polymerase I promoter; positive regulation of transcription of nuclear rRNA large Pol I transcript; up regulation of transcription of nuclear large rRNA transcript from RNA polymerase I promoter; up regulation of transcription of nuclear rRNA large Pol I transcript; up-regulation of transcription of nuclear large rRNA transcript from RNA polymerase I promoter
Parent terms: is a positive regulation of transcription by RNA polymerase I; is a regulation of transcription of nucleolar large rRNA by RNA polymerase I
Regulates: positively regulates nucleolar large rRNA transcription by RNA polymerase I
